# positive regulation of lactation

Organism: Canis lupus familiaris
Source: Gene Ontology annotations
Aspect: biological process
Evidence codes: IEA electronic annotation

Any process that activates or increases the frequency, rate or extent of lactation.

Genes annotated directly (1):
- PRL (prolactin): involved in, IEA

Identifier: GO:1903489
Synonyms: up regulation of lactation; up-regulation of lactation; upregulation of lactation
Parent terms: is a positive regulation of secretion; is a positive regulation of developmental process; is a positive regulation of multicellular organismal process; is a regulation of lactation
Regulates: positively regulates lactation
